Avibacterium volantium: curated Gene Ontology annotations
Source: UniProt-GOA
Evidence codes: EXP inferred from experiment

DNA (cytosine-5-)-methyltransferase activity (molecular function, GO:0003886)
- hgaIBM (Type II methyltransferase M2.HgaI): enables, EXP PMID:1856224
- hgaIAM (Type II methyltransferase M1.HgaI): enables, EXP PMID:1856224
